# transcription initiation at mitochondrial promoter

Organism: Candida dubliniensis CD36
Source: Gene Ontology annotations
Aspect: biological process
Evidence codes: IEA electronic annotation

A transcription initiation process that takes place at a promoter on the mitochondrial chromosome.

Genes annotated directly (1):
- RPO41 (DNA-directed RNA polymerase): acts upstream of or within, IEA

Identifier: GO:0006391
Synonyms: transcription initiation from mitochondrial promoter
Parent terms: is a mitochondrial RNA metabolic process; is a DNA-templated transcription initiation; part of mitochondrial transcription
